# Stromal cell - Uterus

Organism: Homo sapiens
Source: Enrichr library HuBMAP ASCTplusB augmented 2022
Set type: marker genes of a cell type
Resource: https://hubmapconsortium.github.io/ccf-asct-reporter/

Genes (104):
HNMT SIPA1 F10 FAAH PAMR1 GRK3 SDK1 COL21A1 ZNF626 IL33 NHLRC3 ZNF501 BEND5 ENGASE RARB SCRIB PLCL2 TTLL11 ZNF662 KL GRIA2 ECM2 KIAA1755 PCDH12 NDN
TCIM MVB12A RCN3 PCOLCE TCF21 RGS14 HLX MRC2 ARMCX2 NRARP SLFN13 NOVA1 OLFML3 FAM174B ARHGAP6 TMSB15B ZNF230 DHX58 SNAP25 VWA5A DAAM2 IGF1 FAP GCDH LDAF1
VILL HTRA3 ARHGAP4 RFTN2 CCDC61 CDH11 GGTA1P LZTS1 TAF6L ITGAM CCDC152 MMP11 COL28A1 CDO1 ZNF521 TGFB2 TCF4 TCEAL7 FZD8 MLLT3 THSD1 ZNF334 INPP5D CPXM2 SGCD
SEC16B MAP6 PLEKHG4 HS6ST3 VASP RCSD1 ARHGAP24 SLC16A9 RASSF2 QPCT OGN ZIK1 LDB2 CTHRC1 TM4SF18 ZFP37 SLC27A3 PHKG1 FAM43A FMNL3 INHBA STC1 FLT4 CNTN4 SGSM1
SH3BP1 RNF122 DNAJA4 TUSC3
